Phenotype: abnormal miniature excitatory postsynaptic currents
Species: Mus musculus
Database: Mouse Genome Informatics, Mammalian Phenotype annotations of single-gene genotypes
Description: defect in the size or duration of spontaneous currents detected in postsynaptic cells that occur in the absence of an excitatory impulse
Identifier: MP:0004753
Synonyms: abnormal mEPSCs; abnormal miniature excitatory post-synaptic currents
Parent terms: is a abnormal CNS synaptic transmission
Child terms with annotated genes: abnormal miniature excitatory postsynaptic current amplitude (16); abnormal miniature excitatory postsynaptic current frequency (24)

Genes whose perturbation gives this phenotype (97):
- Atp9a (ATPase, class II, type 9A): Atp9a<em1Bcgen>/Atp9a<em1Bcgen> PMID:36604604
- Grin1 (glutamate receptor, ionotropic, NMDA1 (zeta 1)): Grin1<tm1.1Ese>/Grin1<tm1.1Ese> PMID:19776282
- Sh3rf2 (SH3 domain containing ring finger 2): Sh3rf2<tm1Zhxu>/Sh3rf2<+> PMID:30540932
- Homer1 (homer scaffolding protein 1): Homer1<tm2Mhd>/Homer1<tm2Mhd> PMID:21172614
- Cdh8 (cadherin 8): Cdh8<tm1Mta>/Cdh8<tm1Mta> PMID:17392463
- Nbea (neurobeachin): Nbea<Gt(RRK418)Byg>/Nbea<Gt(RRK418)Byg> PMID:19723784
- Slc17a6 (solute carrier family 17 (sodium-dependent inorganic phosphate cotransporter), member 6): Slc17a6<tm1Lex>/Slc17a6<+> PMID:17108179
- Ank2 (ankyrin 2, brain): Ank2<em1Bnt>/Ank2<em1Bnt> PMID:31285321
- Nrxn1 (neurexin I): Nrxn1<tm1Sud>/Nrxn1<tm1Sud> PMID:19822762
- Ryr2 (ryanodine receptor 2, cardiac): Ryr2<tm1Slh>/Ryr2<+> PMID:27482086
- Plppr4 (phospholipid phosphatase related 4): Plppr4<tm1Roni>/Plppr4<tm1Roni> PMID:19766573
- Shank2 (SH3 and multiple ankyrin repeat domains 2): Shank2<tm1.1Tmb>/Shank2<tm1.1Tmb> PMID:22699619; Shank2<tm1Mgle>/Shank2<tm1Mgle> PMID:27903723
- Kctd13 (potassium channel tetramerisation domain containing 13): Kctd13<tm1.1(KOMP)Vlcg>/Kctd13<tm1.1(KOMP)Vlcg> PMID:29088697
- Nptn (neuroplastin): Nptn<tm1.2Mtg>/Nptn<tm1.2Mtg> PMID:24554721
- Celf4 (CUGBP, Elav-like family member 4): Celf4<tm1.2Frk>/Celf4<tm1.2Frk> PMID:21745337
- Lzts1 (leucine zipper, putative tumor suppressor 1): Lzts1<tm1Kso>/Lzts1<tm1Kso> PMID:26490870
- Nedd4 (neural precursor cell expressed, developmentally down-regulated 4): Nedd4<tm2Bros>/Nedd4<tm2Bros> PMID:20159449
- Grin2c (glutamate receptor, ionotropic, NMDA2C (epsilon 3)): Grin2c<tm1Nak>/Grin2c<tm1Nak> PMID:8987814
- Lrfn4 (leucine rich repeat and fibronectin type III domain containing 4): Lrfn4<tm1(KOMP)Vlcg>/Lrfn4<tm1(KOMP)Vlcg> PMID:26321637
- Cacng2 (calcium channel, voltage-dependent, gamma subunit 2): Cacng2<stg>/Cacng2<stg> PMID:20547132; Cacng2<em1Tern>/Cacng2<em1Tern> PMID:32697982
- Cacna1b (calcium channel, voltage-dependent, N type, alpha 1B subunit): Cacna1b<tm1Hssh>/Cacna1b<tm1Hssh> PMID:16939638
- Mapt (microtubule-associated protein tau): Mapt<tm1(Mecp2)Jae>/Mapt<tm1(Mecp2)Jae> PMID:22378884
- Vamp2 (vesicle-associated membrane protein 2): Vamp2<tm1Sud>/Vamp2<tm1Sud> PMID:11691998
- Btbd9 (BTB domain containing 9): Btbd9<Gt(RRE078)Byg>/Btbd9<Gt(RRE078)Byg> PMID:22536397
- Zdhhc7 (zinc finger, DHHC domain containing 7): Zdhhc7<tm1.1Wqz>/Zdhhc7<tm1.1Wqz> PMID:31183559
- Mirc19: Mirc19<tm1.2Arte>/Mirc19<tm1.2Arte> PMID:23658634
- Syngap1 (synaptic Ras GTPase activating protein 1 homolog (rat)): Syngap1<tm1Rlh>/Syngap1<+> PMID:23141534
- Ythdf1 (YTH N6-methyladenosine RNA binding protein 1): Ythdf1<em1Chhe>/Ythdf1<em1Chhe> PMID:30401835
- Arc (activity regulated cytoskeletal-associated protein): Arc<tm1.1Kuhl>/Arc<tm1.1Kuhl> PMID:17088213
- Snca (synuclein, alpha): Snca<tm1Wtd>/Snca<tm1Wtd> PMID:15510220
- Gsg1l (GSG1-like): Gsg1l<tm1.2Tern>/Gsg1l<tm1.2Tern> PMID:32697982
- Chrd (chordin): Chrd<tm1Emdr>/Chrd<tm1Emdr> PMID:17634368
- Slc29a1 (solute carrier family 29 (nucleoside transporters), member 1): Slc29a1<tm1Msg>/Slc29a1<tm1Msg> PMID:15258586
- Scn1a (sodium channel, voltage-gated, type I, alpha): Scn1a<tm1.1Swl>/Scn1a<+> PMID:25725421
- Fmr1 (fragile X messenger ribonucleoprotein 1): Fmr1<tm1.2Cidz>/Y PMID:19103683
- Grin2a (glutamate receptor, ionotropic, NMDA2A (epsilon 1)): Grin2a<tm1Nak>/Grin2a<tm1Nak> PMID:8987814
- Snap25 (synaptosomal-associated protein 25): Snap25<tm1Mcw>/Snap25<tm1Mcw> PMID:11753414; Snap25<Bdr>/Snap25<+> PMID:17283335
- Sorbs2 (sorbin and SH3 domain containing 2): Sorbs2<tm1.2Gfng>/Sorbs2<tm1.2Gfng> PMID:26888934
- Slc12a5 (solute carrier family 12, member 5): Slc12a5<tm2Hsav>/Slc12a5<tm2Hsav> PMID:18093524
- n-TRtct5 (nuclear encoded tRNA arginine 5 (anticodon TCT)): n-TRtct5<m1J>/n-TRtct5<m1J> PMID:32853550; n-TRtct5<tm1.1Slac>/n-TRtct5<tm1.1Slac> PMID:32853550
- Dnm1 (dynamin 1): Dnm1<tm1Pdc>/Dnm1<tm1Pdc> PMID:17463283
- Ehmt1 (euchromatic histone methyltransferase 1): Ehmt1<tm1Yshk>/Ehmt1<+> PMID:23175442
- Otof (otoferlin): Otof<tm1.1Erei>/Otof<tm1.1Erei> PMID:21451027
- Prrt2 (proline-rich transmembrane protein 2): Prrt2<tm1a(KOMP)Wtsi>/Prrt2<tm1a(KOMP)Wtsi> PMID:28007585
- Syn2 (synapsin II): Syn2<tm1Pggd>/Syn2<tm1Pggd> PMID:24009558
- Pacsin1 (protein kinase C and casein kinase substrate in neurons 1): Pacsin1<tm1.1Bqu>/Pacsin1<tm1.1Bqu> PMID:21926968
- Bbs4 (Bardet-Biedl syndrome 4): Bbs4<Gt1Nk>/Bbs4<Gt1Nk> PMID:31479441
- Nrxn3 (neurexin III): Nrxn3<tm4.1Sud>/Nrxn3<tm4.1Sud> PMID:23827676
- tip (tippy): tip/tip PMID:25626522
- Chrdl1 (chordin-like 1): Chrdl1<em1Nja>/Y PMID:30344043
- Dlgap4 (DLG associated protein 4): Dlgap4<Gt(XH723)Byg>/Dlgap4<Gt(XH723)Byg> PMID:30664629
- Syde1 (synapse defective 1, Rho GTPase, homolog 1 (C. elegans)): Syde1<tm1a(EUCOMM)Hmgu>/Syde1<tm1a(EUCOMM)Hmgu> PMID:23791195
- Epha4 (Eph receptor A4): Epha4<tm2.1Kldr>/Epha4<tm2.1Kldr> PMID:19734893
- Prrt1 (proline-rich transmembrane protein 1): Prrt1<tm1(KOMP)Vlcg>/Prrt1<tm1(KOMP)Vlcg> PMID:29490264
- Eif4ebp2 (eukaryotic translation initiation factor 4E binding protein 2): Eif4ebp2<tm1Klan>/Eif4ebp2<tm1Klan> PMID:23172145
- Tmem108 (transmembrane protein 108): Tmem108<tm1Lex>/Tmem108<tm1Lex> PMID:28096412
- Gria3 (glutamate receptor, ionotropic, AMPA3 (alpha 3)): Gria3<em1Wthg>/Y PMID:29016847
- Cacng4 (calcium channel, voltage-dependent, gamma subunit 4): Cacng4<tm1Ran>/Cacng4<tm1Ran> PMID:17880894
- Gripap1 (GRIP1 associated protein 1): Gripap1<tm1Rlh>/Gripap1<tm1Rlh> PMID:28285821
- Fbxl20 (F-box and leucine-rich repeat protein 20): Fbxl20<tm1Seto>/Fbxl20<tm1Seto> PMID:17803915
- Scamp5 (secretory carrier membrane protein 5): Scamp5<tm1Smoc>/Scamp5<tm1Smoc> PMID:32020363
- Nppc (natriuretic peptide type C): Nppc<tm1.1Fgr>/Nppc<tm1.1Fgr> PMID:19805384
- Mapk8ip2 (mitogen-activated protein kinase 8 interacting protein 2): Mapk8ip2<tm1.1Gol>/Mapk8ip2<tm1.1Gol> PMID:21048139
- Stx1b (syntaxin 1B): Stx1b<tm1.1Sud>/Stx1b<tm1.1Sud> PMID:18703708; Stx1b<tm1Tmis>/Stx1b<tm1Tmis> PMID:24587181
- Slc17a7 (solute carrier family 17 (sodium-dependent inorganic phosphate cotransporter), member 7): Slc17a7<tm1Bros>/Slc17a7<tm1Bros> PMID:15103023
- Snap91 (synaptosomal-associated protein 91): Snap91<tm1.1Tmar>/Snap91<tm1.1Tmar> PMID:26412491
- Lrrtm3 (leucine rich repeat transmembrane neuronal 3): Lrrtm3<tm1Msa>/Lrrtm3<tm1Msa> PMID:26776509
- Syt1 (synaptotagmin I): Syt1<tm1Sud>/Syt1<tm1Sud> PMID:21451027
- Nrn1 (neuritin 1): Nrn1<tm1.2Ndiv>/Nrn1<tm1.2Ndiv> PMID:22190461
- Cacna1a (calcium channel, voltage-dependent, P/Q type, alpha 1A subunit): Cacna1a<tg-rol>/Cacna1a<tg-rol> PMID:12040045
- Madd (MAP-kinase activating death domain): Madd<tm1Ytk>/Madd<tm1Ytk> PMID:12388783
- Rnf112 (ring finger protein 112): Rnf112<tm1(KOMP)Vlcg>/Rnf112<tm1(KOMP)Vlcg> PMID:26212327
- Ppp1r9a (protein phosphatase 1, regulatory subunit 9A): Ppp1r9a<tm1Pggd>/Ppp1r9a<tm1Pggd> PMID:16600521
- Atp6v0a1 (ATPase, H+ transporting, lysosomal V0 subunit A1): Atp6v0a1<em2Hisa>/Atp6v0a1<em2Hisa> PMID:33833240
- Pip5k1c (phosphatidylinositol-4-phosphate 5-kinase, type 1 gamma): Pip5k1c<tm1Pdc>/Pip5k1c<tm1Pdc> PMID:15386003
- Caprin1 (cell cycle associated protein 1): Caprin1<tm1Mtok>/Caprin1<tm1Mtok> PMID:20861386
- Syt2 (synaptotagmin II): Syt2<m1Ingm>/Syt2<m1Ingm> PMID:16642042
- Grin2b (glutamate receptor, ionotropic, NMDA2B (epsilon 2)): Grin2b<tm1.1(Grin2a)Bjha>/Grin2b<tm1.1(Grin2a)Bjha> PMID:22153375; Grin2b<em1Weya>/Grin2b<em1Weya> PMID:34433031
- Rnf19a (ring finger protein 19A): Rnf19a<Gt(OST244733)Lex>/Rnf19a<Gt(OST244733)Lex> PMID:26553645
- Rps6ka5 (ribosomal protein S6 kinase A5): Rps6ka5<tm1.1Arte>/Rps6ka5<tm1.1Arte> PMID:22993422
- Iqsec2 (IQ motif and Sec7 domain 2): Iqsec2<em1Frk>/Y PMID:31978606
- Pfn2 (profilin 2): Pfn2<tm1Wit>/Pfn2<tm1Wit> PMID:17541406
- Otud7a (OTU domain containing 7A): Otud7a<em1Cpsc>/Otud7a<em1Cpsc> PMID:29395075
- Dlgap2 (DLG associated protein 2): Dlgap2<tm1.1Ssfg>/Dlgap2<tm1.1Ssfg> PMID:25071926
- Shank3 (SH3 and multiple ankyrin repeat domains 3): Shank3<tm2Gfng>/Shank3<tm2Gfng> PMID:21423165; Shank3<tm1.2Bux>/Shank3<+> PMID:21167025; Shank3<tm1.1Pfw>/Shank3<tm1.1Pfw> PMID:24259569; 7 more
- Slc9a9 (solute carrier family 9 (sodium/hydrogen exchanger), member 9): Slc9a9<tm2d(KOMP)Wtsi>/Slc9a9<tm2d(KOMP)Wtsi> PMID:29362376
- Cd44 (CD44 antigen): Cd44<tm1Mak>/Cd44<tm1Mak> PMID:17923692
- Tspan7 (tetraspanin 7): Tspan7<tm1Mpass>/Tspan7<tm1Mpass> PMID:28968657
- Lrrtm4 (leucine rich repeat transmembrane neuronal 4): Lrrtm4<tm1Amcr>/Lrrtm4<tm1Amcr> PMID:23911104
- Rps23rg1 (ribosomal protein S23, retrogene 1): Rps23rg1<em1Ywuz>/Rps23rg1<em1Ywuz> PMID:30292394
- Tmem59 (transmembrane protein 59): Tmem59<tm1.1Tqw>/Tmem59<tm1.1Tqw> PMID:28058580
- Rem2 (rad and gem related GTP binding protein 2): Rem2<tm1a(EUCOMM)Hmgu>/Rem2<tm1a(EUCOMM)Hmgu> PMID:29809135
- Nlgn3 (neuroligin 3): Nlgn3<tm3.1Sud>/Nlgn3<tm3.1Sud> PMID:21642956; Nlgn3<tm1Rhn>/Y PMID:22983708
- Tnik (TRAF2 and NCK interacting kinase): Tnik<tm1Grnt>/Tnik<tm1Grnt> PMID:23035106
- Shisa7 (shisa family member 7): Shisa7<tm1.2Sasp>/Shisa7<tm1.2Sasp> PMID:29199957
- Tbc1d24 (TBC1 domain family, member 24): Tbc1d24<tm1b(EUCOMM)Hmgu>/Tbc1d24<+> PMID:30335140
- Scn11a (sodium channel, voltage-gated, type XI, alpha): Scn11a<tm1.1Ikth>/Scn11a<+> PMID:24036948

Further genes annotated to more specific terms (22):
- Mecp2 (methyl CpG binding protein 2)
- Lhx5as1 (LIM homeobox 5, antisense 1)
- Clstn3 (calsyntenin 3)
- Cplx1 (complexin 1)
- Cadps (Ca2+-dependent secretion activator)
- Lrfn2 (leucine rich repeat and fibronectin type III domain containing 2)
- Cdr1os (cerebellar degeneration related antigen 1, opposite strand)
- Chmp4c (charged multivesicular body protein 4C)
- Arf4 (ARF GTPase 4)
- Atad1 (ATPase family, AAA domain containing 1)
- Cacng8 (calcium channel, voltage-dependent, gamma subunit 8)
- Fgf22 (fibroblast growth factor 22)
- C1qa (complement component 1, q subcomponent, alpha polypeptide)
- Del(16Dgcr2-Hira)3Aam
- Cdh2 (cadherin 2)
- Lgi1 (leucine-rich repeat LGI family, member 1)
- Kalrn (kalirin, RhoGEF kinase)
- Cyfip2 (cytoplasmic FMR1 interacting protein 2)
- Klhl17 (kelch-like 17)
- Lrfn3 (leucine rich repeat and fibronectin type III domain containing 3)
- Jade2 (jade family PHD finger 2)
- Dact1 (dishevelled-binding antagonist of beta-catenin 1)
